TG(16:0/16:1(9Z)/20:3n6)
Homo sapiens, Harmonizome dataset HMDB Metabolites of Enzymes

Link: http://www.hmdb.ca/metabolites/HMDB44069
Set type: metabolite
Association: protein-metabolite associations by manual literature curation
Measurement: association by literature curation

Genes (34):
APOA1, APOA4, APOA5, APOB, APOC3, APOE, CD36, CEL, CES1, CETP, CPT1A, CPT1B, CPT2, DGAT1, DGAT2, LIPA, LIPC, LIPE, LIPF, LIPG, LPL, MGLL, MOGAT1, MOGAT2, MOGAT3,
MTTP, P4HB, PLB1, PNLIP, PNLIPRP1, PNLIPRP2, PNPLA3, PNPLA4, SLC27A1
